# SLC17A4

Organism: Homo sapiens
Source: miEAA, NPInter mature

microRNAs (8):
hsa-miR-185-3p, hsa-miR-1911-3p, hsa-miR-4306, hsa-miR-4458, hsa-miR-4500, hsa-miR-4644, hsa-miR-596, hsa-miR-98-5p
